# V3L.papp

Organism: Caenorhabditis elegans
Source: Alliance of Genome Resources curated wild-type expression

post-embryonic cell of pedigree V3L.papp

Genes expressed here (1):
- lin-42 (PAS domain-containing protein;Period protein homolog lin-42): (Nematoda Life Stage, in situ reporter) PMID:10550049

Identifier: WBbt:0007421
Parent terms: is a post-embryonic cell
